SOX11 (SRY-box transcription factor 11)
Homo sapiens, ChEA3 tissue library, circulatory

Content: genes co-expressed with the factor in samples of this tissue

Co-expressed genes (300):
EFNA5, RAB12, ANKRD22, SKIDA1, LCMT2, MARVELD2, NABP1, SLC25A45, PSPN, EFCAB11, ST8SIA1, ME2, RP11-484L7.1, TTPA, KLLN, CCNB3P1, LDLRAD1, C1orf167, CPEB1, PLEKHS1, PAN3, CFAP251, ADD2, CICP27, CHST5,
TTC22, SENP7, KB-1980E6.2, PRRG3, FFAR2, EYA1, G6PC2, MARCHF6, IBA57, UBTFL11, SLC17A8, OR51E2, TCF24, DPP6, KAT7, MARVELD3, TPM4P1, ADAM29, ZSCAN4, GGT6, SPATA17, AC013470.8, ZNF121, NEK8, AC091493.1,
PPIL6, TBR1, LRRC4C, CTC-479C5.12, HOMER2, PAQR7, TMEM68, KLHDC7A, AC004386.4, OR9Q1, RP11-629F19.1, SYT12, OPRK1, CACNA1E, NMD3, CNEP1R1, RIC8B, DUXAP7, CNR2, HTATSF1P1, IFNL3P1, RP11-613H2.2, RP11-480I12.9, ARHGAP44, SENP5,
RP1-296G17.3, RIPPLY3, RP11-401N16.2, CEACAM8, CRB1, PER2, PAQR8, METTL2A, RP11-113I24.1, FAM110D, LYPD4, SCYL3, FZD5, ONECUT3, MTHFD2P1, ARX, ASIC2, PCDHB1, SLC3A1, ZNF688, CIROZ, Z97634.3, MRLN, DCLRE1C, LILRA5,
RP11-15G8.1, RP11-154D6.2, ZNG1C, MEFV, SEZ6, RND2, RP11-628J14.1, AC013474.4, GRM3, KCNG4, MYO3B, RP11-492D6.3, LLNLF-187D8.1, CLEC3A, THRB, RP5-928E24.4, PATJ, DLX6, ABC7-42418200C9.1, SLITRK2, AARS1P1, ABC12-47043100G14.2, ABHD17AP7, AC003958.6, AC004062.2,
AC004866.1, AC005040.3, AC005042.1, AC005176.1, AC005176.3, AC005178.1, AC005626.3, AC005741.2, AC005777.3, AC005794.1, AC006070.12, AC006133.7, AC006328.1, AC006328.9, AC006335.10, AC006390.4, AC006499.9, AC007115.3, AC007322.1, AC007322.3, AC007322.5, AC007742.3, AC007967.2, AC007967.4, AC008622.1,
AC008641.1, AC008984.7, AC009161.1, LINC03052, AC009237.6, AC009477.7, AC009480.4, AC009491.1, AC009892.2, AC009947.5, AC009969.1, AC010086.5, AC010141.1, AC010141.6, AC010141.8, AC010154.2, AC010518.2, AC010518.3, AC011233.2, AC011380.1, AC012005.2, AC012075.1, AC012363.1, AC013410.2, AC013442.1,
AC015818.6, AC016734.1, AC018696.4, AC018880.1, AC018902.1, AC019185.3, AC022210.1, AC023274.4, AC023274.6, AC024082.3, AC026449.1, AC027124.2, AC027124.3, AC053503.2, AC055866.1, AC062016.3, AC063956.1, AC063956.2, AC068287.1, AC069499.1, AC073130.2, AC073464.6, AC078974.2, AC087499.8, AC087651.1,
AC090955.5, AC091069.1, AC091304.1, AC092170.1, AC092601.1, AC092628.3, AC097463.2, AC097499.2, AC098784.1, AC103563.3, AC103563.6, AC104581.1, AC105009.1, AC106901.1, AC112719.1, AC114755.2, AC126407.1, AC127391.3, AC133104.2, AC136616.3, AC137675.1, AC138623.1, AC171558.2, ADAM20P3, AF196972.10,
AF228730.5, AF238380.8, AGPAT5P1, AL031601.4, AL049872.1, AL135842.1, AL138751.1, AL158839.1, AL162426.1, AL356135.1, AL591704.7, AL645922.1, AP000244.11, AP000350.8, AP000567.27, AP000648.3, AP000705.6, AP000859.4, AP001506.1, AP001888.1, AP006294.2, AP1B1P2, APOOP3, ARAFP1, ARAFP2,
ARAFP3, ARL2BPP7, ARL2BPP8, ARL5AP1, ATP5MC1P8, ATP6V0E1P4, B3GNT2P1, BCRP9, BNIP3P31, BOD1P2, BOLA3P1, BPY2DP, BRD9P1, BRK1P2, BRWD1P1, BRWD1P2, BTBD7P2, BTG4P1, BUB1P1, C1QL1P1, CDRT15P5, C2orf69P4, CALML5, CDY12P, CDY13P,
CDY14P, CDY15P, CDY17P, CDY19P, CDY1B, CDY23P, CDY2B, CDY5P, CDY8P, CDY9P, CEND1P1, CFTRP3, CH17-132F21.4, CH17-184J24.2, CH17-184J24.3, CH17-184J24.4, CH17-184J24.5, CH17-212P11.6, CH17-212P11.8, CH17-220P3.1, CH17-220P3.2, CH17-220P3.3, CH17-223I5.1, CH17-223I5.10, CH17-223I5.7
